Organism: Homo sapiens
Source: Harmonizome dataset DisGeNET Gene-Disease Associations
Set type: disease
Association: gene-disease associations curated from genetic association studies
Measurement: genetic association by data aggregation from genome-wide association and other genetic association studies

Genes (13):
SETDB2, ARHGEF5, TLR4, TPI1, HAVCR1, POSTN, TNF, CD14, PHF11, TIMELESS, STAT6, FLG, TLR2

Set: Childhood Atopic Dermatitis
Link: https://www.disgenet.org/browser/0/1/0/C1276071
